Trip4
Mus musculus, miEAA, miRTarBase mature

microRNAs (4):
mmu-miR-501-5p mmu-miR-5125 mmu-miR-3110-5p mmu-miR-362-5p
